# Goblet cell, Small intestine

Organism: Homo sapiens
Source: CellMarker 2.0
Tissue: Small intestine
Condition: normal

Marker genes (46):
- ABCA4 (ATP binding cassette subfamily A member 4): single-cell sequencing (PMID 29802404)
- ACSS2 (acyl-CoA synthetase short chain family member 2): single-cell sequencing (PMID 29802404)
- ATAD5 (ATPase family AAA domain containing 5): single-cell sequencing (PMID 29802404)
- BCAS1 (brain enriched myelin associated protein 1): single-cell sequencing (PMID 29802404)
- C8orf44 (chromosome 8 putative open reading frame 44): single-cell sequencing (PMID 29802404)
- CCDC160 (coiled-coil domain containing 160): single-cell sequencing (PMID 29802404)
- CENPM (centromere protein M): single-cell sequencing (PMID 29802404)
- CFHR4 (complement factor H related 4): single-cell sequencing (PMID 29802404)
- CLCA1 (chloride channel accessory 1): single-cell sequencing (PMID 29802404)
- ERN2 (endoplasmic reticulum to nucleus signaling 2): single-cell sequencing (PMID 29802404)
- ESR1 (estrogen receptor 1): single-cell sequencing (PMID 29802404)
- FAM193B (family with sequence similarity 193 member B): single-cell sequencing (PMID 29802404)
- FAM3B (FAM3 metabolism regulating signaling molecule B): single-cell sequencing (PMID 29802404)
- FCGBP (Fc gamma binding protein): single-cell sequencing (PMID 29802404)
- FLJ46066: single-cell sequencing (PMID 29802404)
- FUT6 (fucosyltransferase 6): single-cell sequencing (PMID 29802404)
- GRPEL2 (GrpE like 2, mitochondrial): single-cell sequencing (PMID 29802404)
- GSN (gelsolin): single-cell sequencing (PMID 29802404)
- GSTCD (glutathione S-transferase C-terminal domain containing): single-cell sequencing (PMID 29802404)
- HEPACAM2 (HEPACAM family member 2): single-cell sequencing (PMID 29802404)
- KLK1 (kallikrein 1): single-cell sequencing (PMID 29802404)
- KRT19 (keratin 19): single-cell sequencing (PMID 29802404)
- LOC101929549: single-cell sequencing (PMID 29802404)
- MAGEF1 (MAGE family member F1): single-cell sequencing (PMID 29802404)
- MCM3AP-AS1 (MCM3AP antisense RNA 1): single-cell sequencing (PMID 29802404)
- MSANTD2 (Myb/SANT DNA binding domain containing 2): single-cell sequencing (PMID 29802404)
- MT1M (metallothionein 1M): single-cell sequencing (PMID 29802404)
- MUC2 (mucin 2, oligomeric mucus/gel-forming): single-cell sequencing (PMID 29802404)
- MYO1F (myosin IF): single-cell sequencing (PMID 29802404)
- NEURL1 (neuralized E3 ubiquitin protein ligase 1): single-cell sequencing (PMID 29802404)
- PAX3 (paired box 3): single-cell sequencing (PMID 29802404)
- PLEKHG6 (pleckstrin homology and RhoGEF domain containing G6): single-cell sequencing (PMID 29802404)
- REG4 (regenerating family member 4): single-cell sequencing (PMID 29802404)
- REP15 (RAB15 effector protein): single-cell sequencing (PMID 29802404)
- RNASE1 (ribonuclease A family member 1, pancreatic): single-cell sequencing (PMID 29802404)
- SPDEF (SAM pointed domain containing ETS transcription factor): single-cell sequencing (PMID 29802404)
- SPINK4 (serine peptidase inhibitor Kazal type 4): single-cell sequencing (PMID 29802404)
- SRP72 (signal recognition particle 72): single-cell sequencing (PMID 29802404)
- ST6GALNAC1 (ST6 N-acetylgalactosaminide alpha-2,6-sialyltransferase 1): single-cell sequencing (PMID 29802404)
- STARD10 (StAR related lipid transfer domain containing 10): single-cell sequencing (PMID 29802404)
- STXBP5-AS1 (STXBP5 antisense RNA 1): single-cell sequencing (PMID 29802404)
- SYP (synaptophysin): single-cell sequencing (PMID 29802404)
- TFF1 (trefoil factor 1): single-cell sequencing (PMID 29802404)
- TSPYL5 (TSPY like 5): single-cell sequencing (PMID 29802404)
- VAMP4 (vesicle associated membrane protein 4): single-cell sequencing (PMID 29802404)
- ZBTB24 (zinc finger and BTB domain containing 24): single-cell sequencing (PMID 29802404)

Cell Ontology: CL:0000160
Papers: Tracing the temporal-spatial transcriptome landscapes of the human fetal digestive tract using single-cell RNA-sequencing. Nature cell biology 2018 (PMID 29802404)
